microfilament motor activity (GO:0000146)
Homo sapiens, miEAA, GO Annotations indirect mature

microRNAs (634):
hsa-miR-128-2-5p, hsa-let-7b-5p, hsa-miR-3934-5p, hsa-miR-30a-5p, hsa-miR-6857-5p, hsa-miR-6722-5p, hsa-miR-7110-3p, hsa-miR-7151-3p, hsa-miR-6750-5p, hsa-miR-4651, hsa-miR-6779-5p, hsa-miR-6778-3p, hsa-miR-129-5p, hsa-miR-642a-3p, hsa-miR-1229-3p, hsa-miR-4652-5p, hsa-miR-526b-3p, hsa-miR-4438, hsa-miR-615-3p, hsa-miR-940, hsa-miR-7-1-3p, hsa-miR-106a-3p, hsa-miR-2116-3p, hsa-miR-6817-3p, hsa-miR-193b-5p,
hsa-miR-103a-3p, hsa-miR-125b-5p, hsa-miR-1-3p, hsa-miR-302c-3p, hsa-miR-557, hsa-miR-519d-3p, hsa-miR-2355-3p, hsa-miR-223-5p, hsa-miR-3934-3p, hsa-miR-450a-1-3p, hsa-miR-143-3p, hsa-miR-3692-3p, hsa-miR-155-5p, hsa-miR-4755-3p, hsa-miR-6842-5p, hsa-miR-6884-3p, hsa-miR-5087, hsa-miR-4472, hsa-miR-4527, hsa-miR-23a-3p, hsa-miR-6813-3p, hsa-let-7g-3p, hsa-miR-4524b-5p, hsa-miR-9-5p, hsa-miR-6754-5p,
hsa-miR-520g-3p, hsa-miR-513a-3p, hsa-miR-6753-3p, hsa-miR-139-3p, hsa-miR-6782-5p, hsa-miR-6873-3p, hsa-miR-124-3p, hsa-miR-4423-5p, hsa-miR-30c-2-3p, hsa-miR-186-5p, hsa-miR-5010-5p, hsa-miR-615-5p, hsa-miR-128-1-5p, hsa-miR-6752-5p, hsa-miR-373-3p, hsa-miR-1915-3p, hsa-miR-4665-5p, hsa-miR-28-5p, hsa-miR-6821-5p, hsa-miR-515-3p, hsa-miR-512-3p, hsa-miR-4453, hsa-miR-219b-3p, hsa-miR-3918, hsa-miR-6893-3p,
hsa-miR-154-5p, hsa-miR-6780b-5p, hsa-miR-6814-5p, hsa-miR-362-3p, hsa-miR-4693-3p, hsa-miR-19b-2-5p, hsa-miR-877-3p, hsa-miR-34a-5p, hsa-miR-367-3p, hsa-miR-6893-5p, hsa-miR-503-5p, hsa-miR-181b-5p, hsa-miR-15a-5p, hsa-miR-7852-3p, hsa-miR-5089-5p, hsa-miR-302a-3p, hsa-miR-6780b-3p, hsa-miR-4701-5p, hsa-miR-3150a-3p, hsa-miR-324-3p, hsa-miR-340-5p, hsa-miR-499a-3p, hsa-miR-646, hsa-miR-4533, hsa-miR-3613-5p,
hsa-miR-4645-3p, hsa-miR-1260b, hsa-miR-548d-3p, hsa-miR-32-5p, hsa-miR-20a-5p, hsa-miR-4272, hsa-miR-6834-5p, hsa-miR-7110-5p, hsa-miR-150-5p, hsa-miR-4284, hsa-miR-6846-5p, hsa-miR-649, hsa-miR-4646-5p, hsa-miR-497-5p, hsa-miR-200a-3p, hsa-miR-5008-5p, hsa-miR-548aq-3p, hsa-miR-146b-5p, hsa-miR-30b-5p, hsa-miR-4684-5p, hsa-miR-6805-3p, hsa-miR-4801, hsa-miR-1207-5p, hsa-miR-1322, hsa-miR-4506,
hsa-miR-4726-3p, hsa-miR-4763-5p, hsa-miR-6831-5p, hsa-miR-3065-5p, hsa-miR-7977, hsa-miR-3689b-3p, hsa-miR-8053, hsa-miR-4795-5p, hsa-miR-4428, hsa-miR-520a-3p, hsa-miR-1303, hsa-miR-16-5p, hsa-miR-3942-5p, hsa-miR-493-5p, hsa-miR-4310, hsa-miR-1305, hsa-miR-30b-3p, hsa-miR-4644, hsa-miR-4747-5p, hsa-miR-4668-5p, hsa-miR-142-5p, hsa-miR-3189-3p, hsa-miR-106b-3p, hsa-miR-7156-5p, hsa-miR-3929,
hsa-miR-548z, hsa-miR-1264, hsa-miR-195-5p, hsa-miR-211-3p, hsa-miR-363-3p, hsa-miR-6818-5p, hsa-miR-367-5p, hsa-miR-574-5p, hsa-miR-3166, hsa-miR-330-5p, hsa-miR-1287-5p, hsa-miR-6781-5p, hsa-miR-454-3p, hsa-miR-6895-3p, hsa-miR-4797-5p, hsa-miR-6873-5p, hsa-miR-323b-5p, hsa-miR-4763-3p, hsa-miR-924, hsa-miR-6810-5p, hsa-miR-4683, hsa-miR-4478, hsa-miR-876-3p, hsa-miR-597-5p, hsa-miR-145-3p,
hsa-miR-1258, hsa-miR-548az-5p, hsa-miR-4793-5p, hsa-miR-6077, hsa-miR-671-5p, hsa-miR-4455, hsa-miR-326, hsa-miR-4326, hsa-miR-6867-5p, hsa-miR-498-5p, hsa-miR-5699-3p, hsa-miR-6867-3p, hsa-miR-494-5p, hsa-miR-186-3p, hsa-miR-6876-3p, hsa-miR-6871-5p, hsa-miR-3122, hsa-miR-4448, hsa-miR-636, hsa-miR-4329, hsa-miR-2110, hsa-miR-3913-5p, hsa-miR-6788-5p, hsa-miR-550a-3-5p, hsa-miR-6849-3p,
hsa-miR-6837-3p, hsa-miR-3150b-3p, hsa-miR-3689c, hsa-miR-4309, hsa-miR-6818-3p, hsa-miR-1289, hsa-miR-8079, hsa-miR-4736, hsa-miR-5698, hsa-miR-3139, hsa-miR-30c-1-3p, hsa-miR-382-3p, hsa-miR-30c-5p, hsa-miR-7106-5p, hsa-miR-4713-5p, hsa-miR-3126-5p, hsa-miR-4287, hsa-miR-6826-3p, hsa-miR-19b-1-5p, hsa-miR-4768-3p, hsa-miR-3681-3p, hsa-miR-4781-3p, hsa-miR-6875-5p, hsa-miR-5702, hsa-miR-3175,
hsa-miR-1248, hsa-miR-513c-3p, hsa-miR-507, hsa-miR-3646, hsa-miR-216a-3p, hsa-miR-331-3p, hsa-miR-1296-5p, hsa-miR-3692-5p, hsa-miR-676-3p, hsa-miR-6513-5p, hsa-miR-5196-5p, hsa-miR-7155-5p, hsa-miR-5590-3p, hsa-miR-144-3p, hsa-miR-520d-3p, hsa-miR-4328, hsa-miR-3926, hsa-miR-149-3p, hsa-miR-372-3p, hsa-miR-7-5p, hsa-miR-609, hsa-miR-6730-3p, hsa-miR-4524a-3p, hsa-miR-744-3p, hsa-miR-3680-3p,
hsa-miR-424-5p, hsa-miR-1245a, hsa-miR-6747-5p, hsa-miR-6848-5p, hsa-miR-6794-3p, hsa-miR-218-5p, hsa-miR-20b-5p, hsa-miR-6825-5p, hsa-miR-3119, hsa-miR-4271, hsa-miR-548ac, hsa-miR-6745, hsa-miR-4649-3p, hsa-miR-3944-5p, hsa-miR-518a-5p, hsa-miR-4756-5p, hsa-miR-519e-5p, hsa-miR-378a-5p, hsa-miR-6131, hsa-miR-4677-5p, hsa-miR-204-3p, hsa-miR-140-5p, hsa-miR-4714-5p, hsa-miR-6868-3p, hsa-miR-3202,
hsa-miR-6840-3p, hsa-miR-27a-3p, hsa-miR-575, hsa-miR-765, hsa-miR-642b-3p, hsa-miR-7111-5p, hsa-miR-548e-5p, hsa-miR-5192, hsa-miR-2681-5p, hsa-miR-1306-5p, hsa-miR-6505-3p, hsa-miR-9500, hsa-miR-5088-3p, hsa-miR-484, hsa-miR-149-5p, hsa-miR-3622b-3p, hsa-miR-15b-5p, hsa-miR-608, hsa-miR-1270, hsa-miR-3910, hsa-miR-4276, hsa-miR-1470, hsa-miR-4731-3p, hsa-miR-3188, hsa-miR-5000-5p,
hsa-miR-6731-5p, hsa-miR-499b-3p, hsa-miR-22-3p, hsa-miR-6509-3p, hsa-miR-567, hsa-miR-548ae-3p, hsa-miR-6807-5p, hsa-miR-3606-3p, hsa-miR-31-5p, hsa-miR-6756-3p, hsa-miR-595, hsa-miR-3179, hsa-miR-8085, hsa-miR-766-3p, hsa-miR-629-3p, hsa-miR-148a-3p, hsa-miR-6754-3p, hsa-miR-4475, hsa-miR-6785-5p, hsa-miR-7107-5p, hsa-miR-4421, hsa-miR-6760-5p, hsa-miR-4525, hsa-miR-548am-3p, hsa-miR-4430,
hsa-miR-140-3p, hsa-miR-548x-3p, hsa-miR-6764-5p, hsa-miR-4441, hsa-miR-6804-3p, hsa-miR-203a-5p, hsa-miR-4477b, hsa-miR-302d-3p, hsa-miR-5695, hsa-miR-92a-3p, hsa-miR-6822-5p, hsa-miR-148b-3p, hsa-miR-4691-5p, hsa-miR-4469, hsa-miR-6870-5p, hsa-miR-520d-5p, hsa-miR-580-5p, hsa-miR-4707-3p, hsa-miR-6804-5p, hsa-miR-3136-3p, hsa-miR-4716-5p, hsa-miR-1275, hsa-miR-92b-3p, hsa-miR-3666, hsa-miR-504-3p,
hsa-miR-1304-3p, hsa-miR-1273h-3p, hsa-miR-301b-3p, hsa-miR-520f-3p, hsa-miR-6748-3p, hsa-miR-410-5p, hsa-miR-548h-3p, hsa-miR-3187-3p, hsa-miR-4524a-5p, hsa-miR-137-3p, hsa-miR-6843-3p, hsa-miR-708-5p, hsa-miR-4432, hsa-miR-532-3p, hsa-miR-130a-3p, hsa-miR-1237-3p, hsa-miR-3689a-3p, hsa-miR-6127, hsa-miR-1273h-5p, hsa-miR-4306, hsa-miR-93-3p, hsa-miR-122-5p, hsa-miR-4722-5p, hsa-miR-758-5p, hsa-miR-4771,
hsa-miR-490-3p, hsa-miR-3162-5p, hsa-miR-106a-5p, hsa-miR-3145-5p, hsa-miR-8485, hsa-miR-6795-3p, hsa-miR-548g-3p, hsa-miR-625-5p, hsa-miR-6720-5p, hsa-miR-4270, hsa-miR-552-3p, hsa-miR-3124-3p, hsa-miR-548aj-3p, hsa-miR-3622a-3p, hsa-miR-106b-5p, hsa-miR-1296-3p, hsa-miR-155-3p, hsa-miR-7107-3p, hsa-miR-338-3p, hsa-miR-6868-5p, hsa-miR-133a-5p, hsa-miR-183-5p, hsa-miR-7160-5p, hsa-miR-1193, hsa-miR-302b-3p,
hsa-miR-4745-5p, hsa-miR-7856-5p, hsa-miR-4723-5p, hsa-miR-370-5p, hsa-miR-4784, hsa-miR-665, hsa-miR-4773, hsa-miR-3159, hsa-miR-6717-5p, hsa-miR-5193, hsa-miR-3616-5p, hsa-miR-6743-5p, hsa-miR-4757-5p, hsa-miR-25-3p, hsa-miR-593-3p, hsa-miR-302e, hsa-miR-4739, hsa-miR-520b-3p, hsa-miR-573, hsa-miR-152-3p, hsa-miR-30e-5p, hsa-miR-1914-5p, hsa-miR-6776-5p, hsa-miR-212-5p, hsa-miR-519e-3p,
hsa-miR-18a-3p, hsa-miR-299-5p, hsa-miR-8070, hsa-miR-1294, hsa-miR-6799-5p, hsa-miR-873-5p, hsa-miR-5688, hsa-miR-6882-3p, hsa-miR-6734-3p, hsa-miR-4294, hsa-miR-7-2-3p, hsa-miR-887-5p, hsa-miR-548aw, hsa-miR-3144-5p, hsa-miR-500a-5p, hsa-miR-6133, hsa-miR-33b-3p, hsa-miR-660-5p, hsa-miR-17-5p, hsa-miR-3927-3p, hsa-miR-3170, hsa-miR-570-3p, hsa-miR-3190-5p, hsa-miR-4703-5p, hsa-miR-301a-3p,
hsa-miR-527, hsa-miR-1827, hsa-miR-548ah-3p, hsa-miR-30d-5p, hsa-miR-1249-5p, hsa-miR-431-5p, hsa-miR-6848-3p, hsa-miR-1271-3p, hsa-let-7e-5p, hsa-miR-5195-5p, hsa-miR-370-3p, hsa-miR-4667-3p, hsa-miR-138-5p, hsa-miR-4273, hsa-miR-1267, hsa-miR-3667-3p, hsa-miR-130b-3p, hsa-miR-4435, hsa-miR-6894-3p, hsa-miR-335-5p, hsa-miR-5196-3p, hsa-miR-95-5p, hsa-miR-2276-3p, hsa-miR-4719, hsa-miR-6739-3p,
hsa-miR-450b-5p, hsa-miR-4488, hsa-miR-515-5p, hsa-miR-1224-3p, hsa-miR-297, hsa-miR-6878-3p, hsa-miR-139-5p, hsa-miR-6503-5p, hsa-miR-93-5p, hsa-let-7a-2-3p, hsa-miR-7850-5p, hsa-miR-8071, hsa-miR-6858-3p, hsa-miR-320a-3p, hsa-miR-3198, hsa-miR-141-5p, hsa-miR-4638-5p, hsa-miR-6797-5p, hsa-miR-4422, hsa-miR-588, hsa-miR-4267, hsa-miR-6771-3p, hsa-miR-587, hsa-miR-409-3p, hsa-miR-520h,
hsa-miR-4728-5p, hsa-miR-6778-5p, hsa-miR-1233-5p, hsa-miR-582-3p, hsa-miR-193a-5p, hsa-miR-6780a-5p, hsa-miR-5007-5p, hsa-miR-3191-3p, hsa-miR-4698, hsa-miR-500a-3p, hsa-miR-145-5p, hsa-miR-5589-5p, hsa-miR-4786-5p, hsa-miR-495-3p, hsa-miR-1237-5p, hsa-miR-369-3p, hsa-miR-1182, hsa-let-7c-3p, hsa-miR-4316, hsa-miR-7161-3p, hsa-miR-4531, hsa-miR-3668, hsa-miR-7150, hsa-miR-5680, hsa-miR-5584-5p,
hsa-miR-185-5p, hsa-miR-6512-3p, hsa-miR-181a-2-3p, hsa-miR-6744-3p, hsa-miR-6888-5p, hsa-miR-450a-2-3p, hsa-miR-6506-5p, hsa-miR-218-1-3p, hsa-miR-26a-5p, hsa-miR-4676-5p, hsa-miR-4538, hsa-miR-508-5p, hsa-miR-6808-5p, hsa-miR-4731-5p, hsa-miR-5011-3p, hsa-miR-329-3p, hsa-miR-4688, hsa-miR-524-5p, hsa-miR-4487, hsa-miR-6835-3p, hsa-miR-592, hsa-miR-4447, hsa-miR-6501-5p, hsa-miR-1913, hsa-miR-1321,
hsa-miR-24-3p, hsa-miR-412-3p, hsa-miR-3662, hsa-miR-548t-5p, hsa-miR-506-3p, hsa-miR-4684-3p, hsa-miR-3652, hsa-miR-363-5p, hsa-miR-6741-3p, hsa-miR-6792-3p, hsa-miR-29b-1-5p, hsa-miR-3650, hsa-miR-6890-3p, hsa-miR-511-3p, hsa-miR-4685-3p, hsa-miR-1228-3p, hsa-miR-146a-5p, hsa-miR-3675-3p, hsa-miR-561-3p, hsa-miR-548s, hsa-miR-193b-3p, hsa-miR-519d-5p, hsa-miR-4481, hsa-miR-6855-5p, hsa-miR-3135b,
hsa-miR-6828-3p, hsa-miR-550a-5p, hsa-miR-486-3p, hsa-miR-5691, hsa-miR-15b-3p, hsa-miR-4733-5p, hsa-miR-6130, hsa-miR-1910-5p, hsa-miR-128-3p, hsa-miR-1307-3p, hsa-miR-4257, hsa-miR-576-3p, hsa-miR-6079, hsa-miR-505-3p, hsa-miR-6872-3p, hsa-miR-143-5p, hsa-miR-4697-5p, hsa-miR-324-5p, hsa-miR-6071, hsa-miR-7157-5p, hsa-miR-4703-3p, hsa-miR-6507-5p, hsa-miR-6504-3p, hsa-miR-6861-5p, hsa-miR-619-5p,
hsa-miR-6838-3p, hsa-miR-620, hsa-miR-548bb-3p, hsa-miR-494-3p, hsa-miR-3663-5p, hsa-miR-6749-3p, hsa-miR-4510, hsa-miR-642a-5p, hsa-miR-4639-3p, hsa-miR-1234-3p, hsa-miR-7155-3p, hsa-miR-4444, hsa-miR-6763-5p, hsa-miR-626, hsa-miR-3127-5p, hsa-miR-2467-3p, hsa-miR-6883-5p, hsa-miR-6716-5p, hsa-miR-548j-3p, hsa-miR-520e-3p, hsa-miR-6882-5p, hsa-miR-4295, hsa-miR-19a-5p, hsa-miR-520c-3p, hsa-miR-4725-3p,
hsa-miR-6129, hsa-miR-4666b, hsa-miR-27b-3p, hsa-miR-6887-3p, hsa-miR-617, hsa-let-7f-5p, hsa-miR-6798-5p, hsa-miR-6838-5p, hsa-miR-197-3p
